Oncorhynchus gorbuscha: curated Gene Ontology annotations
Source: UniProt-GOA
Evidence codes: IPI physical interaction; ISS sequence or structural similarity

NADH dehydrogenase (ubiquinone) activity (molecular function, GO:0008137)
- MT-ND4L (NADH-ubiquinone oxidoreductase chain 4L): enables, ISS

calcitonin receptor binding (molecular function, GO:0031716)
- calc I (Calcitonin peptide-like domain-containing protein): enables, IPI with UniProtKB:P79222-2 PMID:8940110; enables, IPI with UniProtKB:P79222-1 PMID:8940110

protein binding (molecular function, GO:0005515)
- calc I: enables, IPI with UniProtKB:P30988 PMID:7588285; enables, IPI with UniProtKB:P30988-1 PMID:7588285; enables, IPI with UniProtKB:P30988-3 PMID:7588285

plasma membrane (cellular component, GO:0005886)
- calcrl (Calcitonin gene-related peptide type 1 receptor): located in, ISS

respiratory chain complex I (cellular component, GO:0045271)
- MT-ND4L: part of, ISS
